Organism: Mus musculus
Source: MSigDB 2026.2.Mm, GO biological process

Members (28):
- Adcy3 (adenylate cyclase 3)
- Agrp (agouti related neuropeptide)
- Bbs2 (Bardet-Biedl syndrome 2)
- Bbs4 (Bardet-Biedl syndrome 4)
- Cartpt (CART prepropeptide)
- Cck (cholecystokinin)
- Gcg (glucagon)
- Gdf15 (growth differentiation factor 15)
- Gfral (GDNF family receptor alpha like)
- Ghrl (ghrelin)
- Ghsr (growth hormone secretagogue receptor)
- Gpr45 (G protein-coupled receptor 45)
- Lep (leptin)
- Mc4r (melanocortin 4 receptor)
- Mkks (McKusick-Kaufman syndrome)
- Mtor (mechanistic target of rapamycin kinase)
- Nenf (neuron derived neurotrophic factor)
- Npff (neuropeptide FF-amide peptide precursor)
- Npy (neuropeptide Y)
- Nucb2 (nucleobindin 2)
- Oprm1 (opioid receptor, mu 1)
- Or4m1 (olfactory receptor family 4 subfamily M member 1)
- Pomc (pro-opiomelanocortin-alpha)
- Ppara (peroxisome proliferator activated receptor alpha)
- Prkcg (protein kinase C, gamma)
- Pyy (peptide YY)
- Spx (spexin hormone)
- Ucn (urocortin)

Gene set: GOBP_REGULATION_OF_RESPONSE_TO_FOOD
regulation of response to food
Exact source: GO:0032095
